Organism: Mus musculus
Source: Enrichr library MGI Mammalian Phenotype Level 4 2024
Set type: genes associated with a phenotype
Resource: http://www.informatics.jax.org/

Genes (32):
Rad21l, C14ORF39, MORC2, Rec8, Sun1, Spata22, Msh5, Trim37, Nbn, Zcwpw1, Atm, Prdm1, Meioc, C1ORF146, Dmc1, Cdk2, Nobox, Lhx8, Sohlh1, Terb1, Syce1, Stra8, Elavl2, Kit, Rbm46,
Atr, Meiob, Fshr, Stag3, Wdr62, Bcl2, Majin

Gene set: Absent Oocytes MP:0004805
